Relations of Homo sapiens KREMEN1 in curated interaction databases, through Pathway Commons

KREMEN1 interacts with DKK1 (IntAct/DIP) [PMID 17804805, 27524201]; LRP6 (IntAct) [PMID 27524201]; PCNA (IntAct) [PMID 26030842].
KREMEN1 is in a complex with DKK1 (CORUM) [PMID 27524201]; LRP6 (CORUM) [PMID 27524201].